Organism: Drosophila melanogaster
Source: Gene Ontology annotations
Aspect: molecular function
Evidence codes: IBA biological aspect of ancestor; IEA electronic annotation; ISS sequence or structural similarity

Genes annotated directly (1):
- gny (garnysstan): enables, IEA; ISS; IBA

GO term: dolichyl pyrophosphate Man9GlcNAc2 alpha-1,3-glucosyltransferase activity
Catalysis of the addition of the first glucose residue to the lipid-linked oligosaccharide precursor for N-linked glycosylation; the transfer of glucose from dolichyl phosphate glucose (Dol-P-Glc) on to the lipid-linked oligosaccharide Man(9)GlcNAc(2)-PP-Dol.
Identifier: GO:0042281
Synonyms: dolichyl-P-Glc:Man9GlcNAc2-PP-dolichyl glucosyltransferase activity
Parent terms: is a dolichyl-phosphate-glucose-glycolipid alpha-glucosyltransferase activity
